Organism: Homo sapiens
Source: Enrichr library Transcription Factor PPIs
Set type: proteins that physically interact with the named protein or belong to its complex

Genes (246):
ALK AMBP APEX1 AR ARFIP1 ARFIP2 ARID1B ASXL1 BCKDK BCL3 BHLHE40 BICD1 BMX BRCA1 BTK CAPN1 CAPNS1 CCND1 CCP110 CCR1 CCR2 CCR5 CD44 CDK2 CDK5
CDK9 CDKN1A CEBPB CEP120 CISH CORO1A CPT1C CREBBP CRYAB CSF1R CSF2RB CSF3R CTR9 CXCR4 DAPK3 DAXX DIRAS3 DNMT1 ECH1 EGFR EIF2AK2 ELAVL1 ELP2 EP300 EPHA3
EPHA5 EPHB1 ERBB2 ERBIN ESR1 FER FES FGFR1 FGFR2 FGFR3 FGFR4 FGR FHL2 FLT1 FLT3 FOS FOXM1 FOXP3 FYN GADD45GIP1 GATA1 GATA2 GHR GNL3 GSK3A
GSK3B GTF2I HCK HDAC1 HDAC2 HDAC3 HDAC4 HES1 HES5 HIF1A HIVEP1 HNF1A HNRNPM HOXC11 HSP90AA1 HSP90AB1 HSPB1 HUWE1 IFNAR1 IFNAR2 IFNGR1 IGF1R IKBKB IL17A IL17F
IL1RAP IL22RA1 IL23R IL2RA IL2RB IL6R IL6ST IL7R IL9R INSR IRAK1 IRF9 IVNS1ABP JAK1 JAK2 JAK3 JUN KAT5 KDM1A KDR KHDRBS1 KIT KPNA1 KPNA6 KRT1
LAMB2 LCK LEP LEPR LUC7L2 LYN MAP3K1 MAP3K13 MAP3K7 MAPK1 MAPK3 MAPK8 MAPK9 MET MLF2 MORC4 MRPS31 MSH2 MTOR MYOD1 NCOA1 NDUFA13 NFKB1 NFKB2 NFKBIZ
NIF3L1 NLK NMI NR3C1 NR4A1 OGDHL PCBD2 PDGFRA PDGFRB PDIA3 PELP1 PGR PIAS1 PIAS2 PIAS3 PIAS4 PIM1 PIM2 PIN1 PML POU6F1 PPARGC1A PPP2R1B PRKCB PRKCD
PRKCE PRKCG PRKCZ PSMG3 PTK2 PTK2B PTMA PTPN1 PTPN11 PTPN2 PTPN6 PUS7 RAC1 RACK1 RB1 RBM8A RELA RET RPA2 RPL11 RPS6KA3 RPS6KA5 RPS9 RUNX2 SCAF11
SETD7 SIAH1 SIAH2 SIRT1 SLC40A1 SMAD1 SMARCA4 SOCS3 SOCS7 SP1 SPRY1 SRC SRI SRRT SS18L1 STAP2 STAT1 STAT2 STAT4 STAT5A STAT5B STAT6 STMN1 STMN3 SULT2A1
SUMO2 SUMO4 SUPT20H SYK TBC1D15 TBCD TIRAP TMF1 TRAF6 TRIM28 TRIP10 TSHR TSLP TYK2 UBC VEGFD ZFHX3 ZFPM2 ZNF148 ZNF467 ZNRD2

Gene list: STAT3
